# KOSC-2

Organism: Homo sapiens
Source: Harmonizome dataset COSMIC Cell Line Gene Mutation Profiles
Set type: cell line
Association: gene-cell line associations by mutation of gene in cell line
Measurement: gene mutation by data aggregation

Genes (543):
A2ML1, ABAT, ABCG5, ACIN1, ACKR3, ACOT2, ACTL7A, ADAMTS18, ADGRA1, ADGRG6, ADORA3, ADRA2B, AGFG1, AGPAT5, AGTPBP1, AKNA, AKR1B15, AKT1, ALG8, ALX3, AMER3, AMPD1, AMY2B, AMZ1, ANK2,
ANKRD20A4P, ANO4, ANP32CP, ANXA10, APOL6, ARAP1, ARFGEF1, ARFIP2, ARG2, ARHGAP5, ARHGEF10, ARPP21, ASAP2, ASIC1, ASXL1, ATP6V0A1, ATP8B3, AXL, B4GALNT3, BAIAP2L1, BBS4, BHMT2, BICC1, BLTP1, BOD1L1,
BRCA1, BRD7, BROX, BRWD1, BTBD8, BUB1, C2, C4A, C4B, CA10, CA12, CACNA1C, CACNA1S, CC2D1A, CCDC102A, CCDC144A, CCDC17, CCDC39, CCDC78, CCDC92, CD244, CD248, CD302, CD33, CD83,
CDC42EP1, CDH5, CECR2, CENPK, CEP170B, CFAP45, CFAP46, CHD7, CHD8, CHL1, CHST12, CLCN4, CLEC9A, CMTM5, CNTN1, CNTN3, COL24A1, COL4A6, COL6A5, COPG1, COQ8B, CR1L, CRB2, CRK, CSPG4,
CST5, CTSA, CUL9, CYP11B1, CYP2F1, CYTIP, DBP, DCAF8, DCHS2, DDX55, DEFA3, DENND1A, DENND1C, DGKG, DGKH, DISC1, DLGAP1, DNAH1, DNAH11, DNAH2, DNM1L, DNM2, DNM3, DNMT3A, DOCK6,
DOCK8, DPP4, DPY19L1, DPYSL2, DROSHA, DYNC1I1, ECM2, EDEM3, EDN3, EEF1AKMT2, EFCAB6, EFCAB8, EFHC1, EFNB3, ELP4, EMC1, EPHA5, EPPK1, ERCC5, ERO1A, ERV3-1, ESPL1, EVI5, EZH1, F5,
F7, FAM151A, FAM153B, FAM181A, FAM227A, FAM234A, FAM234B, FAM47C, FAM78A, FAM86C1P, FASN, FBRS, FBXO7, FCRLB, FGD6, FGL1, FHOD1, FLG, FLJ45831, FLNB, FMN1, FOCAD, FOXP2, FPGS, FREM1,
FRYL, FZR1, G6PC2, GAREM2, GCLC, GCN1, GDF6, GFAP, GGT2P, GNAI3, GOLGA5, GOSR1, GPC4, GPR139, GPR61, GPR78, GRIN2B, GRM6, GTF2A1, GTF3C1, H1-8, H2BW1, H6PD, HEATR5A, HELZ2,
HEPH, HIPK1, HLA-C, HLA-G, HM13, HNRNPA1L2, HOXD1, HSDL2, HSP90B1, HYDIN, ICE1, IFRD1, IGSF22, IGSF3, IKBKG, IL23R, ILDR2, IMPA2, IMPG2, INTS4, INTS7, IPO4, ISM1, ITCH, ITGA3,
ITGAV, ITGB4, ITLN1, IZUMO4, JAM3, KBTBD6, KCND2, KCNJ12, KCTD2, KIAA1958, KIF16B, KIF3C, KIR3DX1, KIT, KPNA2, KPNA7, KRT18, KRT34, KRT81, KRTAP10-12, KRTAP5-1, KRTAP5-2, LAMA1, LAMA5, LAMC3,
LAMTOR3, LCK, LCP2, LGI3, LINGO2, LRIG1, LRP4, LRRC37A2, LRRC8E, LRRCC1, MAML3, MAP2K3, MAP3K20, MAP4, MAP7, MARCHF10, MBD3L2, MBD5, MBTPS1, MCF2L, MCM2, MED26, MGAM, MGAT4B, MGAT5B,
MIA3, MIB1, MIEF1, MIER2, MKNK1, MLLT3, MS4A1, MTOR, MUC12, MUC16, MUC3A, MUC3B, MUC4, MYEOV, MYH2, MYH6, MYLK, MYO18A, MYO18B, MYO7A, MYRIP, NAA30, NAPB, NAV1, NAV3,
NBPF10, NBPF20, NBPF4, NCOA6, NEB, NEIL3, NFASC, NFRKB, NHLRC4, NIT2, NLRC3, NLRP2, NLRP8, NME4, NPTX2, NR2C1, NSDHL, NTMT1, NUDT22, NUTM2G, NXPE4, OAZ3, OBSCN, ODAM, OPN1SW,
OR10A2, OR13C8, OR2A2, OR2K2, OR2M3, OR2S2, OR2T2, OR4Q3, OR52L1, OR5D18, OSBPL1A, OSBPL5, OSMR, OXER1, PACS1, PADI1, PADI3, PAMR1, PARP10, PARP6, PCNT, PCNX1, PDCD1LG2, PDE4DIP, PDE8A,
PER3, PGM3, PHC1, PHKB, PIAS3, PIEZO2, PIK3C2A, PITPNM2, PKD2L2, PLCG2, PLTP, PLXNB1, PLXNB3, PNPLA8, POLD1, POM121L12, POSTN, POU6F2, PPFIA1, PPP1R9A, PRDM4, PRDM8, PRMT9, PRODH, PRRC2A,
PTCD1, PTGR2, PTPN22, PTPRQ, PTPRS, PTX4, PZP, QARS, RAB6B, RAD9B, RALGAPA2, RAPGEF3, RASIP1, RASSF2, RAVER1, RBM28, RELT, RFX1, RGPD3, RHOA, RHOT1, RIMS2, RMND1, RNASE6, RNF139,
RNF220, RPL18, RPS6KA1, RUBCN, SAMD10, SANBR, SASH1, SBNO1, SCN2A, SCO2, SDK1, SDK2, SEL1L2, SEMA4D, SEMG1, SETD5, SGK1, SH3BP2, SHISA5, SHKBP1, SIGLEC9, SIPA1L2, SIPA1L3, SLC17A4, SLC17A9,
SLC19A2, SLC26A5, SLC26A6, SLC29A2, SLC2A1, SLC35F3, SLC38A4, SLC39A3, SLC43A3, SLC7A9, SLC8A2, SLCO1B1, SLIT1, SMC5, SMPD2, SMURF1, SNRPN, SOHLH2, SORCS1, SOX6, SPDYE6, SPNS2, SPTA1, SRCAP, ST6GAL1,
STAR, STT3A, SUN2, SUSD4, SYCP2, SYNGAP1, SYT14, TANC1, TAS2R3, TAS2R8, TC2N, TCHH, TCOF1, TEX13A, TEX14, TGM4, THOC6, TICAM1, TIE1, TINAG, TMBIM6, TMC8, TMEM131, TMEM132C, TMEM43,
TNFRSF25, TNFSF12, TNRC6C, TOM1L2, TOMM70, TOP1MT, TOP2B, TP53, TPD52L3, TPST1, TRAFD1, TRANK1, TRIOBP, TRPC6, TRRAP, TSC22D1, TSNAXIP1, TSPAN11, TSSK3, TTC8, TTF2, TTN, TUBB3, TUBGCP6, UBA1,
UBXN8, UGT1A4, UNC13B, USH2A, USP25, USP31, VCX3A, VEGFB, VEZT, WDR17, WDR90, WNK2, WNT10B, XAB2, XCL1, XCL2, XIRP2, XKR3, YBX3, YTHDF2, ZC3H12D, ZFHX2, ZFHX3, ZNF134, ZNF135,
ZNF234, ZNF250, ZNF280A, ZNF382, ZNF408, ZNF415, ZNF419, ZNF471, ZNF479, ZNF501, ZNF684, ZNF773, ZNF780B, ZNF799, ZNF835, ZNF860, ZNHIT2, ZSCAN5B
